Gene set: PRKAG3
Species: Homo sapiens
Database: Harmonizome dataset Pathway Commons Protein-Protein Interactions
Description: protein kinase, AMP-activated, gamma 3 non-catalytic subunit. The protein encoded by this gene is a regulatory subunit of the AMP-activated protein kinase (AMPK). AMPK is a heterotrimer consisting of an alpha catalytic subunit, and non-catalytic beta and gamma subunits. AMPK is an important energy-sensing enzyme that monitors cellular energy status. In response to cellular metabolic stresses, AMPK is activated, and thus phosphorylates and inactivates acetyl-CoA carboxylase (ACC) and beta-hydroxy beta-methylglutaryl-CoA reductase (HMGCR), key enzymes involved in regulating de novo biosynthesis of fatty acid and cholesterol. This subunit is one of the gamma regulatory subunits of AMPK. It is dominantly expressed in skeletal muscle. Studies of the pig counterpart suggest that this subunit may play a key role in the regulation of energy metabolism in skeletal muscle. [provided by RefSeq, Jul 2008] (NCBI Entrez Gene Database, 53632)
Link: http://www.ncbi.nlm.nih.gov/gene/53632
Set type: interacting protein
Association: protein-protein associations from low-throughput or high-throughput protein-protein interaction data
Measurement: association by data aggregation

Genes (19):
- STK11 (serine/threonine kinase 11)
- CAB39L (calcium binding protein 39 like)
- STRADA (STE20 related adaptor alpha)
- PPARGC1A (PPARG coactivator 1 alpha)
- BAG3 (BAG cochaperone 3)
- RPTOR (regulatory associated protein of MTOR complex 1)
- LMCD1 (LIM and cysteine rich domains 1)
- PRKAB2 (protein kinase AMP-activated non-catalytic subunit beta 2)
- PRKAA1 (protein kinase AMP-activated catalytic subunit alpha 1)
- KLC1 (kinesin light chain 1)
- PPM1A (protein phosphatase, Mg2+/Mn2+ dependent 1A)
- PRKAB1 (protein kinase AMP-activated non-catalytic subunit beta 1)
- CAB39 (calcium binding protein 39)
- STRADB (STE20 related adaptor beta)
- CRYAB (crystallin alpha B)
- NGRN (neugrin, neurite outgrowth associated)
- TBC1D1 (TBC1 domain family member 1)
- TSC1 (TSC complex subunit 1)
- TSC2 (TSC complex subunit 2)
